Relations of Homo sapiens PHB2 in MSigDB transcription factor motif sets, through Pathway Commons

PHB2 has its expression controlled by ELK1; GABPA; GABPB1; GABPB2; HNF4A; LEF1; NR2F2; PITX2; PPARA; YY1.